# GOMF_PHOSPHATIDYLINOSITOL_TRISPHOSPHATE_PHOSPHATASE_ACTIVITY

Organism: Mus musculus
Source: MSigDB 2026.2.Mm, GO molecular function

phosphatidylinositol trisphosphate phosphatase activity

Members (14):
Inpp4a Synj2 Fig4 Ptprq Pten Inpp5k Synj1 Inpp5d Tpte Inpp5e Ocrl Inppl1 Inpp4b Inpp5j

Exact source: GO:0034594
